# mRNA metabolic process

Organism: Saccharomyces cerevisiae S288C
Source: Gene Ontology annotations
Aspect: biological process
Further genes annotated only to more specific terms: 307
Evidence codes: IEA electronic annotation; IGI genetic interaction; IMP mutant phenotype; IPI physical interaction

The chemical reactions and pathways involving mRNA, messenger RNA, which is responsible for carrying the coded genetic 'message', transcribed from DNA, to sites of protein assembly at the ribosomes.

Genes annotated directly (5):
- SGN1 (Sgn1p): involved in, IGI with PAB1 PMID:10764794; IPI with PAB1 PMID:10764794
- MIP6 (Mip6p): involved in, IGI with PES4 (part of sporulation) PMID:28193845; IEA
- AEP3 (Aep3p): acts upstream of or within, IMP (occurs in extrinsic component of matrix side of mitochondrial inner membrane) PMID:14742425
- NCA2 (Nca2p): involved in, IMP PMID:7723016
- PES4 (Pes4p): involved in, IGI with MIP6 (part of sporulation) PMID:28193845; IEA

Identifier: GO:0016071
Synonyms: mRNA metabolism
Parent terms: is a RNA metabolic process
Child terms with annotated genes: mRNA processing (187); mRNA catabolic process (129); histone mRNA metabolic process (3); mRNA transcription (5); mRNA modification (9); mRNA methylguanosine-cap decapping (22)
